cardiac pacemaker cell differentiation (GO:0060920)
Mus musculus, miEAA, GO Annotations indirect mature

microRNAs (3):
- mmu-miR-17-5p
- mmu-miR-20a-5p
- mmu-miR-92a-3p
